Organism: Rattus norvegicus
Source: Alliance of Genome Resources disease annotations
Evidence codes: IDA direct assay; IEA electronic annotation; IEP expression pattern; IMP mutant phenotype

Associated genes (58):
- Ager (advanced glycosylation end product-specific receptor): marker, IEP PMID:16456142
- Ambp (alpha-1-microglobulin/bikunin precursor): implicated via orthology, IEA based on AMBP (Hsa)
- C3 (complement C3): marker via orthology, IEA based on C3 (Hsa)
- C3ar1 (complement C3a receptor 1): implicated, IMP PMID:16782534
- C5 (complement C5): implicated, IDA PMID:10486240 | marker via orthology, IEA based on C5 (Hsa)
- C5ar1 (complement C5a receptor 1): implicated, IMP PMID:16782534
- Cx3cl1 (C-X3-C motif chemokine ligand 1): marker, IEP PMID:28634422
- Cxcl10 (C-X-C motif chemokine ligand 10): implicated, IMP PMID:9288136
- Cxcl6 (C-X-C motif chemokine ligand 6): marker via orthology, IEA based on CXCL5 (Hsa)
- Edn1 (endothelin 1): marker, IEP PMID:1618274 | implicated, IDA PMID:16741035 | marker via orthology, IEA based on EDN1 (Hsa)
- F3 (coagulation factor III, tissue factor): marker via orthology, IEA based on F3 (Hsa)
- Gc (vitamin D binding protein): marker via orthology, IEA based on GC (Hsa)
- Hbb-b1 (hemoglobin, beta adult major chain): implicated via orthology, IEA based on HBB (Hsa)
- Hbb-bt (hemoglobin, beta adult t chain): implicated via orthology, IEA based on HBB (Hsa)
- Hbbl1 (hemoglobin subunit beta like 1): implicated via orthology, IEA based on HBB (Hsa)
- Hmox1 (heme oxygenase 1): implicated via orthology, IEA based on HMOX1 (Hsa)
- Hspa4 (heat shock protein family A (Hsp70) member 4): implicated, IDA PMID:12235111
- Icam1 (intercellular adhesion molecule 1): marker via orthology, IEA based on ICAM1 (Hsa)
- Il10 (interleukin 10): marker, IEP PMID:22037734
- Il15 (interleukin 15): marker via orthology, IEA based on IL15 (Hsa)
- Il1b (interleukin 1 beta): marker via orthology, IEA based on IL1B (Hsa)
- Il1rn (interleukin 1 receptor antagonist): marker via orthology, IEA based on IL1RN (Hsa) | implicated, IDA PMID:22810359
- Il9 (interleukin 9): marker via orthology, IEA based on IL9 (Hsa)
- Lbp (lipopolysaccharide binding protein): marker, IEP PMID:28634422
- Lep (leptin): implicated via orthology, IEA based on LEP (Hsa)
- Lta (lymphotoxin alpha): implicated via orthology, IEA based on LTA (Hsa)
- Mbl2 (mannose binding lectin 2): implicated via orthology, IEA based on MBL2 (Hsa)
- Mfn1 (mitofusin 1): marker, IEP PMID:27830717
- Mir155 (microRNA 155): marker via orthology, IEA based on MIR155 (Hsa)
- Mir223 (microRNA 223): marker via orthology, IEA based on MIR223 (Hsa)
- Mmp9 (matrix metallopeptidase 9): marker via orthology, IEA based on MMP9 (Hsa)
- Muc1 (mucin 1, cell surface associated): marker via orthology, IEA based on MUC1 (Hsa)
- Mylk (myosin light chain kinase): implicated via orthology, IEA based on MYLK (Hsa)
- Nppb (natriuretic peptide B): marker via orthology, IEA based on NPPB (Hsa)
- Pdpn (podoplanin): marker, IEP PMID:11790662
- Pla2g2a (phospholipase A2 group IIA): marker via orthology, IEA based on PLA2G2A (Hsa)
- Plau (plasminogen activator, urokinase): implicated via orthology, IEA based on PLAU (Hsa)
- Ppbp (pro-platelet basic protein): marker via orthology, IEA based on PPBP (Hsa)
- Psmb9 (proteasome 20S subunit beta 9): marker via orthology, IEA based on PSMB9 (Hsa)
- Ramp2 (receptor activity modifying protein 2): marker, IEP PMID:17068622
- Ripk3 (receptor-interacting serine-threonine kinase 3): marker via orthology, IEA based on RIPK3 (Hsa)
- Serpina3a (serine (or cysteine) peptidase inhibitor, clade A, member 3A): marker via orthology, IEA based on SERPINA3 (Hsa)
- Serpina3c (serine (or cysteine) proteinase inhibitor, clade A, member 3C): marker via orthology, IEA based on SERPINA3 (Hsa)
- Serpina3j (serine (or cysteine) peptidase inhibitor, clade A (alpha-1 antiproteinase, antitrypsin), member 3J): marker via orthology, IEA based on SERPINA3 (Hsa)
- Serpina3l (serine (or cysteine) peptidase inhibitor, clade A, member 3L): marker via orthology, IEA based on SERPINA3 (Hsa)
- Serpina3m (serpin family A member 3M): marker via orthology, IEA based on SERPINA3 (Hsa)
- Serpina3n (serpin family A member 3N): implicated, IMP PMID:8574716 | marker via orthology, IEA based on SERPINA3 (Hsa)
- Serpine1 (serpin family E member 1): marker via orthology, IEA based on SERPINE1 (Hsa)
- Sftpa1 (surfactant protein A1): marker via orthology, IEA based on SFTPA1 (Hsa)
- Sftpb (surfactant protein B): implicated via orthology, IEA based on SFTPB (Hsa)
- Sftpc (surfactant protein C): implicated via orthology, IEA based on SFTPC (Hsa)
- Sftpd (surfactant protein D): marker via orthology, IEA based on SFTPD (Hsa)
- Sod2 (superoxide dismutase 2): marker, IEP PMID:25070658
- Tbxa2r (thromboxane A2 receptor): implicated, IMP PMID:1934328
- Thbd (thrombomodulin): marker, IEP PMID:12707536
- Tnf (tumor necrosis factor): implicated via orthology, IEA based on TNF (Hsa)
- Tnfrsf1a (TNF receptor superfamily member 1A): marker via orthology, IEA based on TNFRSF1A (Hsa)
- Tnfrsf1b (TNF receptor superfamily member 1B): implicated via orthology, IEA based on TNFRSF1B (Hsa)

Disease: adult respiratory distress syndrome
A respiratory failure that results from diffuse injury to the endothelium of the lung (as in sepsis, chest trauma, massive blood transfusion, aspiration of the gastric contents, or pneumonia) and is characterized by pulmonary edema with an abnormally high amount of protein in the edematous fluid and by difficult rapid breathing and hypoxemia.
Identifier: DOID:11394
Synonyms: Acute Respiratory Distress Syndrome; adult RDS; ARDS; ARDSs, Human; Human ARDS; non-cardiogenic pulmonary edema
Parent terms: is a respiratory failure; is a syndrome
